Set: transport vesicle membrane
Species: Homo sapiens
Database: Harmonizome dataset COMPARTMENTS Text-mining Protein Localization Evidence Scores
Description: The lipid bilayer surrounding a transport vesicle. (Gene Ontology, GO_0030658)
Set type: cellular component
Association: protein-cellular component associations from automated text-mining of biomedical literature
Measurement: association by text-mining

Genes (167):
MYO1G, ARHGAP45, AKAP13, KRT38, HLA-A, KRT37, KRT36, ADORA3, ARHGAP23, SEC13, ARHGAP20, ARHGAP25, ARHGAP12, ARHGAP19, UGT2B17, RCAN1, ARHGAP22, ARHGAP9, HLA-C, SRGAP1, ARHGAP6, ARHGAP26, GMIP, CORO7, MGAM,
CHN1, ST8SIA5, ARHGAP27, ABCA7, AP1G1, SRGAP3, ARHGAP15, ARHGAP24, ARHGAP17, IGLV1-50, ARHGAP5, RHOU, SEC31B, ARF1, ARHGAP4, HAL, PIK3R1, PIK3R2, MAFG, HBA1, HBA2, AP1B1, CST3, ARHGAP10, MIDN,
A2M, RAB3A, STARD8, CHN2, PGRMC1, HSPA8, RAB3D, SEC24B, ARHGAP21, CSTA, ST8SIA6, RACGAP1, CHGA, RABEP1, KRT32, SCNN1G, KRT35, KIF13A, HSPA4, TRAC, DBH, GSTM1, PTPN9, ARHGAP18, RAP2B,
SIGLEC7, SEC24A, SAR1A, ARF3, RAB1B, RPH3A, PRB3, AP2B1, AP1AR, UTY, ADORA2B, MAFF, DNAJC5, SYNRG, NUP107, GCM2, TSPAN7, ST8SIA4, ULBP2, KRT75, SEC31A, SCAMP2, BOLL, BCL2A1, MAF,
SEH1L, SEC24C, KRT31, NUP85, SCAMP1, CTSH, SLC2A8, AP1M1, TRH, TGOLN2, PPAN, SEC24D, CD207, TECR, SLC2A12, CHGB, SLC30A4, GSAP, GADD45A, PREB, HLA-DQB1, ARHGAP1, MAFB, CTSB, C19orf48P,
RAB3C, RPS13, ITGA2, ADCY4, CABIN1, SPINT1, ADCY7, AP1M2, HAS1, NDN, KRT83, HLA-DRB1, CAT, ADCY5, VGF, OSGEP, INS, ADCY3, HPD, GGA3, CTSL, HLA-B, ADCY1, DDIT3, ADCY9,
CDKN2A, GCDH, CD80, TARP, CSN1S1, FYB1, ACE, HLA-DMA, CD59, SLPI, IL2, FIG4, M6PR, C4A, RHO, SORL1, KCNJ3
